Gene list: myelin
Organism: Homo sapiens
Source: Harmonizome dataset GeneRIF Biological Term Annotations
Set type: biological term
Association: gene-biological term associations from literature-supported statements describing functions of genes
Measurement: association by literature curation

Genes (87):
- CNTN2 (contactin 2)
- PADI2 (peptidyl arginine deiminase 2)
- NCMAP (non-compact myelin associated protein)
- RGMA (repulsive guidance molecule BMP co-receptor a)
- TPPP (tubulin polymerization promoting protein)
- RTN4RL2 (reticulon 4 receptor like 2)
- EGR2 (early growth response 2)
- FA2H (fatty acid 2-hydroxylase)
- APP (amyloid beta precursor protein)
- NF2 (NF2, moesin-ezrin-radixin like (MERLIN) tumor suppressor)
- S1PR5 (sphingosine-1-phosphate receptor 5)
- IL2 (interleukin 2)
- FGD4 (FYVE, RhoGEF and PH domain containing 4)
- NEWENTRY
- CRYAB (crystallin alpha B)
- CD47 (CD47 molecule)
- SCN5A (sodium voltage-gated channel alpha subunit 5)
- S100B (S100 calcium binding protein B)
- PALS1 (protein associated with LIN7 1, MAGUK p55 family member)
- QKI (QKI, KH domain containing RNA binding)
- TGFB1 (transforming growth factor beta 1)
- DCN (decorin)
- MMP3 (matrix metallopeptidase 3)
- RTN4R (reticulon 4 receptor)
- DDX54 (DEAD-box helicase 54)
- PPARD (peroxisome proliferator activated receptor delta)
- ABCA8 (ATP binding cassette subfamily A member 8)
- NRG1 (neuregulin 1)
- BDNF (brain derived neurotrophic factor)
- IL10 (interleukin 10)
- MYD88 (MYD88 innate immune signal transduction adaptor)
- MTMR2 (myotubularin related protein 2)
- CXCL8 (C-X-C motif chemokine ligand 8)
- GAS6 (growth arrest specific 6)
- MOBP (myelin associated oligodendrocyte basic protein)
- LGMN (legumain)
- IFNG (interferon gamma)
- XIAP (X-linked inhibitor of apoptosis)
- OPALIN (oligodendrocytic myelin paranodal and inner loop protein)
- LRP1 (LDL receptor related protein 1)
- MAG (myelin associated glycoprotein)
- CD209 (CD209 molecule)
- WASF1 (WASP family member 1)
- BCHE (butyrylcholinesterase)
- TNF (tumor necrosis factor)
- SFTPA1 (surfactant protein A1)
- CTSG (cathepsin G)
- MYRF (myelin regulatory factor)
- GBE1 (1,4-alpha-glucan branching enzyme 1)
- MBP (myelin basic protein)
- CADM4 (cell adhesion molecule 4)
- LIF (LIF interleukin 6 family cytokine)
- SLC8A3 (solute carrier family 8 member A3)
- PMP2 (peripheral myelin protein 2)
- OPHN1 (oligophrenin 1)
- PRMT5 (protein arginine methyltransferase 5)
- AIRE (autoimmune regulator)
- WNT3A (Wnt family member 3A)
- PRSS3 (serine protease 3)
- LPAR1 (lysophosphatidic acid receptor 1)
- HLA-DRB1 (major histocompatibility complex, class II, DR beta 1)
- PTGS2 (prostaglandin-endoperoxide synthase 2)
- RNF10 (ring finger protein 10)
- MECP2 (methyl-CpG binding protein 2)
- ABCD1 (ATP binding cassette subfamily D member 1)
- APOE (apolipoprotein E)
- STAT3 (signal transducer and activator of transcription 3)
- DRD2 (dopamine receptor D2)
- TP53 (tumor protein p53)
- KLK6 (kallikrein related peptidase 6)
- BIRC3 (baculoviral IAP repeat containing 3)
- PMP22 (peripheral myelin protein 22)
- SFTPB (surfactant protein B)
- SMARCA4 (SWI/SNF related BAF chromatin remodeling complex subunit ATPase 4)
- SOX10 (SRY-box transcription factor 10)
- SNCA (synuclein alpha)
- ADAM22 (ADAM metallopeptidase domain 22)
- PLP1 (proteolipid protein 1)
- SFTPA2 (surfactant protein A2)
- MPZ (myelin protein zero)
- DDR1 (discoidin domain receptor tyrosine kinase 1)
- SRXN1 (sulfiredoxin 1)
- PRX (periaxin)
- ELP1 (elongator acetyltransferase complex subunit 1)
- MOG (myelin oligodendrocyte glycoprotein)
- GLUL (glutamate-ammonia ligase)
- TF (transferrin)
